Organism: Homo sapiens
Source: Enrichr library DSigDB
Set type: genes related to a drug: targets, kinase assay hits, perturbation signatures and literature links
Resource: http://tanlab.ucdenver.edu/DSigDB/DSigDBv1.0/

Genes (15):
POLH, KDM4E, LCK, HSD17B10, MPHOSPH8, CYP3A4, MAPT, POLK, POLI, TDP1, IDH1, VDR, ALDH1A1, ALOX15, EHMT2

Gene list: Tyrphostin 25 TTD 00011606
